Organism: Escherichia coli K-12
Source: Gene Ontology annotations
Aspect: molecular function
Evidence codes: IEA electronic annotation

Genes annotated directly (1):
- rluB: enables, IEA

GO term: 23S rRNA pseudouridine(2605) synthase activity
Catalysis of the reaction: uridine(2605) in 23S rRNA = pseudouridine(2605) in 23S rRNA.
Identifier: GO:0160139
Parent terms: is a rRNA pseudouridine synthase activity
